# L3MBTL1 (L3MBTL histone methyl-lysine binding protein 1)

Organism: Homo sapiens
Source: ChEA3 tissue library, breast
Content: genes co-expressed with the factor in samples of this tissue

Co-expressed genes (300):
ACOT11, TMEM236, ZNF585A, SLC35E3, RP11-286N22.8, RASEF, DPY19L2P2, ZNF383, CES3, ZNF506, CYB5R5, CATSPERG, FRMPD1, SLC17A7, HEMK1, CYP3A5, LRRTM4, CSPG4P12, ZNF793, DRAXIN, OPRD1, GABPB2, DNAH9, HYKK, IZUMO1,
ZNF674, ZNF713, ZNF490, ZNF154, GALR1, WTIP, TRMT9B, ZNF445, KLRD1, RP11-169L17.3, OR2A9P, RP11-111M22.2, GPR137C, C2orf92, ZNF829, TOGARAM2, C2orf81, CCDC30, CROCCP3, CA5A, RP11-455G16.1, HELB, CCDC125, C5AR2, RPS6KA5,
ZNF562, MTRFR, PPP5D1P, ATXN3, PEX26, RP11-74M13.4, CFLAR, CHST12, MCF2L2, RABL2A, OLA1P3, RP11-568K15.1, SLC2A5, RILPL2, BEST3, AMT, PRDM7, ZNF470, SCAND2P, PLCXD1, MPV17L, MED9, ZNF471, FGF13, SPEF2,
SSBP2, METTL22, GTF2IRD2, ZNF891, ZKSCAN3, ALG11, PKD1L2, CHST6, LRRC57, ZNF554, FAM153B, SLC4A5, XKR4, RP11-308D16.2, LINC02898, HINFP, LRIG2, ASB3, UNC80, ZNF665, GOLGA2P5, SLFN12L, C12orf76, SLC25A16, RP5-1063M23.3,
KCNG4, MEI1, RNFT2, SLC6A20, PCDHA9, POLR1HASP, MACROD2, DAPK2, ARL17B, MSH5, PEAK1, NOS1, MTO1, ZFR2, DNAL1, ATP6AP1L, ZNF347, ZNF774, YPEL1, ORAI2, OPA3, ZNF439, RP5-1000K24.2, PATE4, AC008132.13,
MTHFR, SLC27A5, ARL10, DRC8, CUBN, CYB5R4, CFAP69, TCEANC2, JMJD7-PLA2G4B, MORN3, ZNF385C, ZNF844, SAG, SLC36A2, TCF23, AP4S1, ACBD7, ABRAXAS1, RP11-10O17.1, KIR3DX1, CTCFL, ELMOD3, INO80C, WDPCP, AGO3,
ZNF70, NOPCHAP1, ODF2L, ZNF225, CCDC122, ZFP14, CCDC38, ZNF667, RDH16, APOL4, TMEM67, C4orf36, ZNF677, STK33, ZNF662, DCDC1, AC008072.1, SULT1B1, DUX4, ADCY2, SLC24A4, NIBAN3, CACNB4, SMIM8, MYLK3,
AICDA, ASPA, ZNF556, CECR7, CAPS2, BLOC1S6, RP11-12A20.6, AC156455.2, KCNA7, AL023806.1, AKR1B15, TTC34, TLCD3B, KLHL3, LAT2, NMNAT1, RNF125, RP11-307A17.2, HRH4, GADL1, TSPAN10, SLC14A2, ANKRD36BP2, MDH1B, DMAC2L,
KPNA5, TMEM212, GRID2, INTU, ZNF519, NPIPB4, REXO1L1P, SMIM31, MIPOL1, EP400P1, TCAF2, CRYBB2P1, GPR82, KIAA1614, ZNF670-ZNF695, MORC4, EFHC1, EEF1AKMT3, TPH2, ATP1A4, ZNF264, AC073333.1, CLEC4M, KSR2, CLN5,
ZNF19, FAM241A, CFAP221, FAM182B, DNHD1, ZNF345, SCAI, EYS, NPFFR1, C4BPB, HLA-DQA1, ZNF37BP, TMEM192, PLA2G4D, FAM228B, FRK, EPS15P1, WTAPP1, SZT2, FAM227A, CFAP92, WDR31, RILPL1, LRP2BP, ZNF850,
EPPIN, RPAP2, CCDC144A, KCNJ14, FBXL2, GSTM2, SMG1P7, ANHX, MPLKIP, PCDHA4, MTND4P1, COL28A1, LRTOMT, SLC26A8, PSPN, ERVW-1, SLC30A4, OR7D2, TPTEP1, APOBEC3D, GLIPR1L2, DDX51, RP11-2I17.1, KIAA2012, CDKL5,
LYRM7, SMAD2, XPNPEP3, DNAAF1, KLF8, DUX4L19, ZNF429, RP11-124L9.2, ORC4, ATP10B, ASTN2, TCTN1, NQO2, SCN11A, RP11-192H23.4, CEP43, EFCAB11, LL0XNC01-221F2.2, SULT1C2, TESPA1, KIF6, PARP15, SULT1C4, ZNF785, ZNF321P
